Organism: Homo sapiens
Source: Enrichr library Rummagene signatures
Set type: gene sets mined from supplementary tables of open-access papers
Resource: https://rummagene.com/

Labelled up (71):
- ADCY2 (adenylate cyclase 2)
- ADM (adrenomedullin)
- APOB (apolipoprotein B)
- BMP2 (bone morphogenetic protein 2)
- C3 (complement C3)
- CAPN2 (calpain 2)
- CCL2 (C-C motif chemokine ligand 2)
- CCL20 (C-C motif chemokine ligand 20)
- CCR1 (C-C motif chemokine receptor 1)
- CD40 (CD40 molecule)
- CD44 (CD44 molecule (IN blood group))
- CDK12 (cyclin dependent kinase 12)
- CSF1 (colony stimulating factor 1)
- CXCL10 (C-X-C motif chemokine ligand 10)
- DSG1 (desmoglein 1)
- DUSP4 (dual specificity phosphatase 4)
- EDNRB (endothelin receptor type B)
- ELL2 (elongation factor for RNA polymerase II 2)
- EZR (ezrin)
- F3 (coagulation factor III, tissue factor)
- FABP7 (fatty acid binding protein 7)
- FOSL2 (FOS like 2, AP-1 transcription factor subunit)
- FTH1 (ferritin heavy chain 1)
- FYN (FYN proto-oncogene, Src family tyrosine kinase)
- GDF15 (growth differentiation factor 15)
- GPX3 (glutathione peroxidase 3)
- GSTM1 (glutathione S-transferase mu 1)
- GSTM5 (glutathione S-transferase mu 5)
- HMOX1 (heme oxygenase 1)
- ICAM1 (intercellular adhesion molecule 1)
- IER3 (immediate early response 3)
- IL10 (interleukin 10)
- IL2RB (interleukin 2 receptor subunit beta)
- IL33R (interleukin 33 receptor)
- IL7R (interleukin 7 receptor)
- ITGB3 (integrin subunit beta 3)
- JUN (Jun proto-oncogene, AP-1 transcription factor subunit)
- KLF6 (KLF transcription factor 6)
- LAMC3 (laminin subunit gamma 3)
- LHX1 (LIM homeobox 1)
- MAFB (MAF bZIP transcription factor B)
- MAFF (MAF bZIP transcription factor F)
- MAFK (MAF bZIP transcription factor K)
- MBD2 (methyl-CpG binding domain protein 2)
- MDM2 (MDM2 proto-oncogene)
- MERTK (MER proto-oncogene, tyrosine kinase)
- MFGE8 (milk fat globule EGF and factor V/VIII domain containing)
- MMP14 (matrix metallopeptidase 14)
- NAB2 (NGFI-A binding protein 2)
- NDEL1 (nudE neurodevelopment protein 1 like 1)
- NOS2 (nitric oxide synthase 2)
- NR4A1 (nuclear receptor subfamily 4 group A member 1)
- NR4A3 (nuclear receptor subfamily 4 group A member 3)
- PCDH7 (protocadherin 7)
- PHLDA1 (pleckstrin homology like domain family A member 1)
- PIM1 (Pim-1 proto-oncogene, serine/threonine kinase)
- PKN2 (protein kinase N2)
- PTX3 (pentraxin 3)
- RGS1 (regulator of G protein signaling 1)
- RGS2 (regulator of G protein signaling 2)
- S100A10 (S100 calcium binding protein A10)
- SCARB1 (scavenger receptor class B member 1)
- SDC4 (syndecan 4)
- SERPINE1 (serpin family E member 1)
- SERPINF1 (serpin family F member 1)
- SGK1 (serum/glucocorticoid regulated kinase 1)
- SLAMF7 (SLAM family member 7)
- SLC2A1 (solute carrier family 2 member 1)
- SQSTM1 (sequestosome 1)
- TRAF1 (TNF receptor associated factor 1)
- ZFP36L1 (ZFP36 like 1 zinc finger CCCH-type)

Gene set: PMC7889351-6664453.f1.docx-0-Up-regulated Genes N 77 5 60
Study: PMC7889351
